# AADN04001314.1

Organism: Gallus gallus
Source: miEAA, miRBase Chromosomes mature

microRNAs (2):
gga-miR-6562-3p, gga-miR-6562-5p
